GO term: sphingomyelin phosphodiesterase D activity
Species: Mus musculus
Database: Gene Ontology annotations
Description: Catalysis of the reaction: H2O + sphingomyelin = ceramide 1-phosphate + choline + H+.
Identifier: GO:0050290
Parent terms: is a sphingomyelin phosphodiesterase activity
Aspect: molecular function
Evidence codes: IBA biological aspect of ancestor; IEA electronic annotation; ISO sequence orthology; ISS sequence or structural similarity

Genes annotated directly (1):
- Smpd4 (sphingomyelin phosphodiesterase 4): enables, IEA; IBA; ISO; ISS PMID:16517606
